Organism: Caenorhabditis elegans
Source: TransmiR v3, literature

Repressed microRNAs (1):
- cel-lin-4: PMID 18794349

microRNAs reported both ways (2):
- cel-mir-48: PMID 18794350, 18794349
- cel-mir-241: PMID 18794350, 18794349

Transcription factor: flh-1 (FLYWCH transcription factor 1)
